# BIDD:GT0796

Organism: Homo sapiens
Source: DSigDB
Evidence: ChEMBL activity

Targets (1):
- KDR (kinase insert domain receptor)
